# Islet Cell Tumor

Organism: Homo sapiens
Source: DisGeNET, all sources
Class: Neoplastic Process

Score 0.3 or more (1):
MEN1

Score 0.1 to 0.3 (4):
PCSK1, ATM, BRCA2, C11orf65

Score below 0.1, mostly text-mined (103):
- IGF2 (insulin like growth factor 2)
- SST (somatostatin)
- CDKN2A (cyclin dependent kinase inhibitor 2A)
- TP53 (tumor protein p53)
- CHGA (chromogranin A)
- DAXX (death domain associated protein)
- ELK3 (ETS transcription factor ELK3)
- EPHB1 (EPH receptor B1)
- MTOR (mechanistic target of rapamycin kinase)
- GCGR (glucagon receptor)
- GH1 (growth hormone 1)
- KRT19 (keratin 19)
- POMC (proopiomelanocortin)
- SLC6A2 (solute carrier family 6 member 2)
- SSTR2 (somatostatin receptor 2)
- SSTR5 (somatostatin receptor 5)
- ABO (ABO, alpha 1-3-N-acetylgalactosaminyltransferase and alpha 1-3-galactosyltransferase)
- AKT1 (AKT serine/threonine kinase 1)
- ANGPT2 (angiopoietin 2)
- ASCL1 (achaete-scute family bHLH transcription factor 1)
- ASS1 (argininosuccinate synthase 1)
- ATRX (ATRX chromatin remodeler)
- VPS51 (VPS51 subunit of GARP complex)
- CALCA (calcitonin related polypeptide alpha)
- CCK (cholecystokinin)
- CD44 (CD44 molecule (IN blood group))
- CHGB (chromogranin B)
- CRH (corticotropin releasing hormone)
- CSF1 (colony stimulating factor 1)
- DHCR24 (24-dehydrocholesterol reductase)
- EGFR (epidermal growth factor receptor)
- F3 (coagulation factor III, tissue factor)
- FGFR4 (fibroblast growth factor receptor 4)
- GAST (gastrin)
- GHRH (growth hormone releasing hormone)
- FFAR1 (free fatty acid receptor 1)
- GRN (granulin precursor)
- HSF1 (heat shock transcription factor 1)
- INSM1 (INSM transcriptional repressor 1)
- PDX1 (pancreatic and duodenal homeobox 1)
- KIT (KIT proto-oncogene, receptor tyrosine kinase)
- KRAS (KRas proto-oncogene, GTPase)
- STMN1 (stathmin 1)
- SMAD4 (SMAD family member 4)
- MUC1 (mucin 1, cell surface associated)
- NEUROD1 (neuronal differentiation 1)
- NFKB1 (nuclear factor kappa B subunit 1)
- PCNA (proliferating cell nuclear antigen)
- PCYT1A (phosphate cytidylyltransferase 1A, choline)
- PGR (progesterone receptor)
- PTPA (protein phosphatase 2 phosphatase activator)
- PPY (pancreatic polypeptide)
- PTEN (phosphatase and tensin homolog)
- PTH (parathyroid hormone)
- PYGM (glycogen phosphorylase, muscle associated)
- RET (ret proto-oncogene)
- SDHA (succinate dehydrogenase complex flavoprotein subunit A)
- SDHB (succinate dehydrogenase complex iron sulfur subunit B)
- SEA (S13 erythroblastosis (avian) oncogene homolog)
- SLC2A1 (solute carrier family 2 member 1)
- SLC2A2 (solute carrier family 2 member 2)
- SLC2A3 (solute carrier family 2 member 3)
- SSTR4 (somatostatin receptor 4)
- STK11 (serine/threonine kinase 11)
- TFE3 (transcription factor binding to IGHM enhancer 3)
- THBD (thrombomodulin)
- TSC1 (TSC complex subunit 1)
- TTR (transthyretin)
- TYMS (thymidylate synthetase)
- UCHL1 (ubiquitin C-terminal hydrolase L1)
- VEGFA (vascular endothelial growth factor A)
- PAX8 (paired box 8)
- CXCR4 (C-X-C motif chemokine receptor 4)
- FZD4 (frizzled class receptor 4)
- INA (internexin neuronal intermediate filament protein alpha)
- DCLK1 (doublecortin like kinase 1)
- DLGAP1 (DLG associated protein 1)
- GCM2 (GCM transcription factor 2)
- EIF2AK3 (eukaryotic translation initiation factor 2 alpha kinase 3)
- CNPY2 (canopy FGF signaling regulator 2)
- SEMA3A (semaphorin 3A)
- LILRB1 (leukocyte immunoglobulin like receptor B1)
- LPAR3 (lysophosphatidic acid receptor 3)
- PLA2G15 (phospholipase A2 group XV)
- NEUROG3 (neurogenin 3)
- MEG3 (maternally expressed 3)
- ACSS2 (acyl-CoA synthetase short chain family member 2)
- LGR6 (leucine rich repeat containing G protein-coupled receptor 6)
- STK33 (serine/threonine kinase 33)
- ACCS (1-aminocyclopropane-1-carboxylate synthase homolog (inactive))
- AZIN2 (antizyme inhibitor 2)
- MRGPRX3 (MAS related GPR family member X3)
- MRGPRX4 (MAS related GPR family member X4)
- GPR151 (G protein-coupled receptor 151)
- GPR119 (G protein-coupled receptor 119)
- OXER1 (oxoeicosanoid receptor 1)
- GPRC6A (G protein-coupled receptor class C group 6 member A)
- MRGPRX1 (MAS related GPR family member X1)
- GADL1 (GAD like acidic amino acid decarboxylase 1)
- MIR196A1 (microRNA 196a-1)
- VN1R17P (vomeronasal 1 receptor 17 pseudogene)
- GPR166P (G protein-coupled receptor 166, pseudogene)
- H3P10 (H3 histone pseudogene 10)

UMLS: C0242363
